cell-nucleus
Homo sapiens, Harmonizome dataset Phosphosite Textmining Biological Term Annotations

A membrane-bounded organelle of eukaryotic cells in which chromosomes are housed and replicated. In most cells, the nucleus contains all of the cell's chromosomes except the organellar chromosomes, and is the site of RNA synthesis and processing. In some species, or in specialized cell types, RNA metabolism or DNA replication may be absent. (Gene Ontology, GO_0005634)

Set type: biological term
Association: protein-biological term associations by occurrence of biological term in abstracts of publications describing phosphosite on protein
Measurement: association by text-mining

Genes (527):
RBL2, APP, TARDBP, CDK9, AK7, RPS6KB1, KLF10, H1-4, PTK6, PRKCI, HNRNPA3, MLXIPL, SNCB, DUSP16, WASL, EZR, WEE2, SPHK2, CRK, NFKBIA, RPS6KA1, MAP2K5, RAD17, PDPK1, CDK2,
PAK4, RBCK1, BACH2, NR1I2, FGFR1, WWTR1, PPP1R13L, NEUROD1, HNRNPK, MTOR, HMGN2, MAPK8, NOLC1, CRYAB, ACACA, AKT1, PEA15, LMNA, PIN1, ZC3HC1, HMGN1, MEF2A, H2BC15, ECT2, TERT,
ZFP36, APC, AKTIP, IKBKB, AQP2, CHEK1, HDAC9, SMC1A, LYN, RNPS1, NR5A1, H1-2, KPNA2, GATA4, PTPN6, MDM4, EWSR1, GSK3A, CIITA, NR1I3, ELK1, DUSP1, RGS10, CAMK2A, NCOR1,
IKZF1, SPI1, NF2, NR3C1, NPM1, EIF6, BNC1, TTC5, ARFGEF1, HMGB1, RPLP2, ATF1, MAP2K6, SGK1, STK11, DAPK3, YAP1, CREBBP, SMAD7, TP53, AHR, RBX1, ILK, RAG2, PRKAA1,
ATXN1, REM2, NCOA3, GAPDH, SMAD1, NFKBIB, ID1, SREBF2, PTPN5, E2F1, HSF1, MET, DAG1, RANBP3, GOLGA3, ABL1, BIRC5, JAK1, FLI1, PTHLH, CAMK2B, MAPT, FOXO4, MDC1, ALOX5,
SMAD2, XPA, NSFL1C, IRF7, EN2, AKAP12, KLF16, KARS1, RHOA, JAK2, FADD, RASGRF1, SOX9, COP1, NUCLEOLIN, HIRA, JUNB, MYC, DLX3, NSMF, SMAD3, RPLP1, CCNL2, TBX2, RAD9A,
PPP1R2, ADD1, USP7, SNAI1, BACH1, SAMSN1, MAPKAPK2, PFKFB2, FBXO4, JUN, NACA, CREB1, EGFR, BRCA1, DYRK1A, SREBF1, FGFR3, LASP1, UBA1, STK4, NUP98, CDC25B, MAPK1, AURKA, IGFBP3,
AURKB, PARN, MAPK3, CHUK, CDC6, PCNA, TP73, SYN1, PPP1R12A, PGR, MITF, MEF2D, REL, COIL, FGF2, BCL2, NUP50, CDK5, PTTG1, YWHAB, STAT3, RPA2, GSK3B, ESR1, STIP1,
TSPY1, E2F4, ANXA2, PDCD4, TAOK2, CTDP1, RRM2, LMNB2, STK3, ILF3, MAP3K7, CDKL5, OAZ2, RB1, XBP1, SIK1, HDAC7, STMN1, EPB41, GYS1, RCAN1, MYL12B, PIP4K2B, CTBP2, ESR2,
BLVRA, TSPYL2, IRF5, PER1, TCF3, GJA1, MYO5A, G3BP1, SYK, EIF4E, PRKAA2, KEAP1, ANKRD17, CBY1, HDAC5, CDK5R2, TNP2, PTBP1, RPS3, USF1, PPP1R14A, SMARCD3, MED28, SLC18A3, PPP1CA,
SMAD4, EP300, DAPK1, LAMTOR5, TTK, PHF20, NCOR2, ATF4, H3-3A, MYF5, DDX5, THRA, BID, LMNB1, MAPKAPK5, IRF2BP2, FANCD2, HSPB1, VRK1, CCNB1, RPS6KA5, CUL3, CDKN1B, CEBPB, NONO,
PAK1, DCK, MCM3, ATF2, NRL, RELB, PRKCZ, TWIST1, CENPA, RAD52, CDX2, SMAD6, PA2G4, MECP2, CRY2, TERF1, SLBP, REM1, NUTM1, FOS, TJP2, RUNX3, MAP2K4, KAT5, BCL10,
AATF, CTBP1, FTH1, NKX3-2, RNF11, NOS3, MAZ, NFKB1, DDI2, PLCB1, ANP32B, SSBP3, RPS6KA3, PSMA2, CDC73, CRTC2, ATRIP, SRPK1, PPP1R1B, CAV2, HLTF, RGCC, GEM, NFATC2, ACIN1,
MARCKS, SP1, NR4A1, FOXG1, APTX, CAVIN1, LGALS3, HTT, NMNAT1, PML, HSPA1A, STAT6, CACYBP, CUL5, STAT2, VCP, TFEB, TRIP6, KHDRBS1, ETV6, SPTLC1, KHSRP, RPS6KB2, BLM, IL6ST,
H2AX, TAF7, MAPK6, TFAP2A, DYRK2, RELA, RPS6KA4, APBB1, CDKN1A, PPARG, FOXA2, EIF4EBP1, PKM, PIN4, CHEK2, STAT5B, KIZ, EIF2S1, PSEN1, STRAP, FOXO6, TOP1, PPARGC1A, ERF, PXN,
CRY1, DAXX, BUB3, MKNK1, PRLR, PRKD2, RET, TAB2, PRKAR1A, SNCA, AKT2, PRKCD, GATA2, USP10, BAD, IL16, CCND1, FBXW7, PRKD1, PDX1, NKX2-5, PIAS1, ANP32A, FOXO1, GLIS2,
MUC1, SSB, DUSP4, ATM, EIF5, POLR2A, DLG1, PECAM1, VAX2, MEFV, STAT1, NFE2L2, SFN, CDK1, KSR1, RRAD, MAPK14, TNFAIP1, CUX1, CCND2, CDC25C, HNF4A, NPHP1, CDC25A, TRIM28,
CTNNB1, S100A11, RPS5, CFL1, CTNND1, NUAK1, NFAT5, EEF1A1, CDK5R1, ATXN3, MRTFA, DROSHA, PLA2G4A, OGT, VIM, PRKAR2B, PTK2, IL10RA, FAF1, MDM2, WWOX, H1-5, AR, FZR1, LBR,
CIZ1, RARA, NFATC1, CSRP1, ARHGAP35, IKBKG, PPP3CA, PLK1, MAPK9, H3-3B, GTF2I, KIF23, NUP153, IRF3, STK17B, PRKACA, INPPL1, MARS1, RRN3, PTEN, MAP2K1, SRSF10, STAT5A, HDAC4, NFATC4,
NFATC3, POU3F2, NRIP1, MAPK7, CILK1, H3C1, GCH1, ELAVL1, TLE1, RPS6, ATR, CDK4, PER2, PTK2B, ETV1, RUNX2, LIMK2, PCGF1, PLN, OPTN, EXO1, PRKCE, BMAL1, NBN, H2BC3,
WDR77, TEAD1, THRB, HIF1A, PRKDC, BANF1, MYOD1, WEE1, CDC5L, AGAP2, BCL2L1, DUT, CDK11B, KDR, SNAI2, SRC, EPS15, RXRA, ALYREF, SUGT1, CREM, DGKA, ANKRD2, CAD, MAP2K2,
FOXO3, IFI16
